Organism: Homo sapiens
Source: ChEA3 tissue library, osteoblast
Content: genes co-expressed with the factor in samples of this tissue

Co-expressed genes (299):
COL5A3, CREB3L1, LINC02693, RP11-989E6.13, CDR2L, KCTD15, PJA1, CDR1, EDA, ZNF469, HNRNPCP1, TPM4, SEZ6L, PRMT2IP, KITLG, RP11-466H18.1, AP000275.65, HES1, RSU1, POLR3D, STT3A, PIP4K2A, SPDYE15, RP11-343C2.9, PIGM,
JADE3, RIOX2, FHL3, OSTF1, NFATC2, CEP41, SRPRB, EMILIN2, DIP2C, RP11-529K1.3, CHSY3, CTC-429P9.4, ZBED4, PIGW, PLBD1, MAGED4, MAGED4B, MINAR1, OLFM2, PYCR1, ARCN1, SLC25A15, SLC38A12, JAG1, NOTCH3,
COL6A1, ARSJ, CD276, R3HDM4, ACTR3, KMT5A, E2F3, BACH2, ENPEP, TFCP2, RP11-73M18.2, SLC25A1P5, HSPA8P4, TIMM44, MTMR2, TRAM1L1, MEX3B, TMED7-TICAM2, YARS1, STMP1, OSBPL6, ABC13-47488600E17.1, PRKAR2A, ANKRD11, CAP1,
ABCD2, FAM27E3, RP11-408P14.1, NLN, PLOD3, GRP, SERPINH1, RRBP1, STK32B, RP11-343C2.11, COL6A2, KDELR2, BNIP3P17, HYOU1, ARPC2, CKAP4, PPFIA2, PUM3, TMEM268, TAGLN, TGIF2-RAB5IF, B4GALT2, MPHOSPH10, OTUD7A, RPSAP70,
PMS2P10, PCYT1A, CCNJL, H3P6, SLC25A52, SH3PXD2B, ZNF532, MAP10, FCRLA, ERFE, ARHGAP42, BEND3, FKBP14, DSTN, PKP1, VASP, CTD-2116N17.1, EDNRA, ELN, FITM2, PREB, RPL17-C18orf32, CTC-359D24.3, RP11-49K24.6, MAGEH1,
SNAP91, SFMBT2, NUDT10, DERL1, MSC, MTHFD2, LARP1, LRRC8A, ARPC5, XYLT1, CALM1, TNPO3, CGREF1, PLEKHO1, PDE3A, PHEX, WBP1LP2, CCDC102B, CCNYL1, YME1L1, MSN, GUF1, NID2, MAMLD1, DDX21,
BZW1P2, U47924.6, CTA-253N17.1, SLC18A2, HNRNPA3P12, GTF2F2P1, COL5A2, SNRPCP9, PDCD11, MYL9, POPDC1, ST3GAL2, FGFRL1, B3GLCT, SDC2, SCAMP3, ARHGAP24, CDC42SE2, WSB2, DR1, EIF4G1, DLAT, FAM220A, CBL, SPECC1L,
RHOQP1, NFYA, FSCN1, RP11-12A20.4, CDYL2, IL4R, RNF4, CD93, SLC35A2, SLC10A7, SMC6, NREP, ACTR2, RNF152, CDC42EP1, SLC7A1, AC002398.9, PYGB, SMIM10L2B, TRPC3, RNF216P1, GLIPR2, RHOQ, C8orf48, UBE3C,
SLC35C1, KCTD5, COPS7A, CTH, AGK, TBC1D9, ISG20L2, SOAT1, ENTPD6, GNAO1, BX842568.2, SLC1A5, RTL3, SRSF9P1, BBOF1, TAFA5, PPM1AP1, CTC-756D1.1, GNPNAT1, ARF4, ARL8A, TRIM24, SLAIN2, RHOC, KRT8P12,
SNTG2, UBASH3B, FOXD2, RTL8B, SRP54, ITGAD, LRRFIP1P1, PARN, SHLD2P3, BICD2, ZMPSTE24, ZNF711, B3GALT6, ZSCAN12P1, FCRLB, SLCO1C1, KCNG1, ARFGAP3, COX10, H4C12, SPARC, OPCML, PCSK1, SMAP2, EPS8,
TMED2, SLC1A4, HIRA, BCL11A, RP11-512M8.5, RNF216, H1-9P, KPNA3, DOK5, NUS1P2, MED1, TRIB2, ADAM22, NCOA5, CCNE1, TUBB3, SRM, FOXC2, ZNF697, EN1, SNAPC2, CDK2AP1, LASP1, TGFB1I1, TUBB2A,
CKLF-CMTM1, YIF1A, NPRL3, UBE2J1, RP4-706A16.3, ALDH1A3, CTD-2207O23.12, CSMD2, RP11-214K3.25, MMP16, NIPA2, FMNL3, C19orf73, WDR4, AC004870.5, C17orf100, DUSP7, RAB33A, KCNQ5, GRID1, HNRNPA3P9, HSPA5, GOLT1B, CCNJ

Transcription factor: SNAI2 (snail family transcriptional repressor 2)
